GO term: positive regulation of interferon-alpha production
Species: Mus musculus
Database: Gene Ontology annotations
Description: Any process that activates or increases the frequency, rate, or extent of interferon-alpha production.
Identifier: GO:0032727
Synonyms: up regulation of interferon-alpha production; up-regulation of interferon-alpha production; upregulation of interferon-alpha production
Parent terms: is a positive regulation of type I interferon production; is a regulation of interferon-alpha production
Regulates: positively regulates interferon-alpha production
Aspect: biological process
Evidence codes: IBA biological aspect of ancestor; IDA direct assay; IEA electronic annotation; IMP mutant phenotype; ISO sequence orthology; ISS sequence or structural similarity; TAS traceable author statement

Genes annotated directly (18):
- Chuk (conserved helix-loop-helix ubiquitous kinase): involved in, IMP PMID:24784232; IEA; ISO
- Ddx3x (DEAD box helicase 3, X-linked): involved in, ISS; ISO
- Dhx9 (DExH-box helicase 9): involved in, ISS; ISO
- Flt3 (FMS-like tyrosine kinase 3): acts upstream of or within, IMP PMID:20457904
- Hmgb1 (high mobility group box 1): involved in, IMP PMID:19890330
- Hspd1 (heat shock protein 1 (chaperonin)): acts upstream of or within, IDA (positively regulates interferon-alpha production) PMID:17164250 | involved in, IBA; IEA; ISO
- Irf3 (interferon regulatory factor 3): involved in, IMP PMID:18562536
- Irf7 (interferon regulatory factor 7): involved in, TAS PMID:16979567; IEA; ISO
- Mavs (mitochondrial antiviral signaling protein): acts upstream of or within, IMP (has input Ifna4) PMID:31390091 | involved in, ISS; IEA; ISO
- Mmp12 (matrix metallopeptidase 12): involved in, IMP PMID:24784232
- Nmb (neuromedin B): involved in, IDA PMID:31601264
- Ptpn22 (protein tyrosine phosphatase, non-receptor type 22 (lymphoid)): involved in, IMP (occurs in plasmacytoid dendritic cell) PMID:23871208
- Stat1 (signal transducer and activator of transcription 1): involved in, ISS; ISO
- Tlr4 (toll-like receptor 4): involved in, IDA PMID:15356140
- Tlr7 (toll-like receptor 7): involved in, IMP PMID:14976261; IEA; ISO
- Traf3ip3 (TRAF3 interacting protein 3): acts upstream of or within, IMP (has input Ifna4) PMID:31390091
- Trim65 (tripartite motif-containing 65): acts upstream of or within, IMP PMID:28031478
- Zc3hav1 (zinc finger CCCH type, antiviral 1): involved in, ISO

Genes annotated directly: involved in, IEA; ISO (4):
Dhx36, Irf5, Nmbr, Tbk1

Genes annotated directly: involved in, ISS; IEA; ISO (6):
Ifih1, Rigi, Setd2, Tlr3, Tlr8, Tlr9
